Gene list: ralgds
Organism: Homo sapiens
Source: Harmonizome dataset GeneRIF Biological Term Annotations
Set type: biological term
Association: gene-biological term associations from literature-supported statements describing functions of genes
Measurement: association by literature curation
ral guanine nucleotide dissociation stimulator. Guanine nucleotide dissociation stimulators (GDSs, or exchange factors), such as RALGDS, are effectors of Ras-related GTPases (see MIM 190020) that participate in signaling for a variety of cellular processes.[supplied by OMIM, Nov 2010] (NCBI Entrez Gene Database, 5900)

Genes (11):
RAF1, PIK3CG, RHEB, CNKSR1, MTOR, RALA, RAP1A, KRAS, RGL2, CHKA, RALGDS
